microRNA set: acyl-CoA hydrolase activity (GO:0047617)
Species: Mus musculus
Database: miEAA, GO Annotations indirect mature

microRNAs (56):
- mmu-miR-9-5p
- mmu-miR-1981-5p
- mmu-miR-7b-5p
- mmu-miR-466b-3p
- mmu-miR-467f
- mmu-miR-466p-3p
- mmu-miR-466f
- mmu-miR-466k
- mmu-miR-466q
- mmu-miR-541-5p
- mmu-miR-466f-3p
- mmu-miR-466o-3p
- mmu-miR-1b-5p
- mmu-miR-669m-5p
- mmu-miR-1897-5p
- mmu-miR-466h-5p
- mmu-miR-466a-3p
- mmu-miR-1843a-3p
- mmu-miR-34b-5p
- mmu-miR-345-3p
- mmu-miR-143-3p
- mmu-miR-362-3p
- mmu-miR-709
- mmu-miR-342-3p
- mmu-miR-210-3p
- mmu-miR-466l-5p
- mmu-miR-24-3p
- mmu-miR-1896
- mmu-miR-467g
- mmu-miR-466n-5p
- mmu-miR-5125
- mmu-miR-466i-3p
- mmu-miR-124-3p
- mmu-miR-297b-3p
- mmu-miR-324-3p
- mmu-miR-466j
- mmu-miR-669c-3p
- mmu-miR-466c-3p
- mmu-miR-3059-5p
- mmu-miR-1971
- mmu-miR-3073a-5p
- mmu-miR-129-5p
- mmu-miR-298-5p
- mmu-miR-466m-5p
- mmu-miR-466d-3p
- mmu-miR-329-3p
- mmu-miR-470-5p
- mmu-miR-466e-3p
- mmu-miR-136-5p
- mmu-miR-149-5p
- mmu-miR-377-3p
- mmu-miR-710
- mmu-miR-466m-3p
- mmu-miR-3110-5p
- mmu-miR-466i-5p
- mmu-miR-466d-5p
